Organism: Homo sapiens
Source: miEAA, NPInter precursor

microRNAs (3):
- hsa-mir-222
- hsa-mir-320a
- hsa-mir-148a

microRNA set: RPS17
